sphingolipid catabolic process
Homo sapiens, Gene Ontology annotations

The chemical reactions and pathways resulting in the breakdown of sphingolipids, any of a class of lipids containing the long-chain amine diol sphingosine or a closely related base (a sphingoid).

Identifier: GO:0030149
Synonyms: sphingolipid breakdown; sphingolipid catabolism; sphingolipid degradation
Parent terms: is a sphingolipid metabolic process; is a lipid catabolic process
Child terms with annotated genes: sphingomyelin catabolic process (7); glycosphingolipid catabolic process (21); ceramide catabolic process (23); sphingoid catabolic process (1)
Aspect: biological process
Evidence codes: IBA biological aspect of ancestor; IDA direct assay; IEA electronic annotation; IMP mutant phenotype; NAS non-traceable author statement; TAS traceable author statement

Genes annotated directly (11):
- SGPL1 (sphingosine-1-phosphate lyase 1): involved in, NAS PMID:11018465; IDA PMID:24809814; IMP PMID:28165339; TAS; 1 more
- SGPP2 (sphingosine-1-phosphate phosphatase 2): involved in, TAS; IEA
- ASAH1 (N-acylsphingosine amidohydrolase 1): involved in, IDA PMID:11451951
- SGPP1 (sphingosine-1-phosphate phosphatase 1): involved in, TAS; IEA
- VPS54 (VPS54 subunit of GARP complex): involved in, IEA
- ENPP2 (ectonucleotide pyrophosphatase/phosphodiesterase 2): involved in, IDA PMID:14500380
- SMPD2 (sphingomyelin phosphodiesterase 2): involved in, IBA
- PSAP (prosaposin): involved in, IDA PMID:12813057; IDA PMID:16905746; IDA PMID:19224915; IDA PMID:8185598; 1 more
- ARSA (arylsulfatase A): involved in, IDA PMID:32431092
- GALC (galactosylceramidase): involved in, IDA PMID:8281145
- PPT1 (palmitoyl-protein thioesterase 1): involved in, TAS PMID:16542649

Genes annotated directly: involved in, TAS (7):
ALDH3B1, PLPP2, ACER2, PLPP1, ACER1, PLPP3, ALDH3B2

Further genes annotated to more specific terms (26):
- LCT (lactase)
- SPHK1 (sphingosine kinase 1)
- SMPD4 (sphingomyelin phosphodiesterase 4)
- GBA3 (glucosylceramidase beta 3 (gene/pseudogene))
- HEXB (hexosaminidase subunit beta)
- NEU2 (neuraminidase 2)
- ASAH2 (N-acylsphingosine amidohydrolase 2)
- M6PR (mannose-6-phosphate receptor, cation dependent)
- NEU4 (neuraminidase 4)
- GBA2 (glucosylceramidase beta 2)
- GLA (galactosidase alpha)
- HEXA (hexosaminidase subunit alpha)
- NEU1 (neuraminidase 1)
- SMPD3 (sphingomyelin phosphodiesterase 3)
- SUMF2 (sulfatase modifying factor 2)
- ACER3 (alkaline ceramidase 3)
- SUMF1 (sulfatase modifying factor 1)
- ENPP7 (ectonucleotide pyrophosphatase/phosphodiesterase 7)
- SMPDL3B (sphingomyelin phosphodiesterase acid like 3B)
- CEL (carboxyl ester lipase)
- GM2A (ganglioside GM2 activator)
- SMPD1 (sphingomyelin phosphodiesterase 1)
- ASAH2B (N-acylsphingosine amidohydrolase 2B)
- GBA1 (glucosylceramidase beta 1)
- NEU3 (neuraminidase 3)
- GLB1 (galactosidase beta 1)
